Organism: Homo sapiens
Source: miEAA, miRPathDB WikiPathways mature

microRNAs (175):
hsa-let-7a-2-3p, hsa-let-7a-3p, hsa-let-7a-5p, hsa-let-7b-3p, hsa-let-7b-5p, hsa-let-7c-5p, hsa-let-7f-1-3p, hsa-let-7f-2-3p, hsa-let-7g-3p, hsa-let-7g-5p, hsa-let-7i-5p, hsa-miR-1-3p, hsa-miR-1-5p, hsa-miR-106a-5p, hsa-miR-106b-5p, hsa-miR-1179, hsa-miR-1231, hsa-miR-1251-5p, hsa-miR-125a-5p, hsa-miR-125b-5p, hsa-miR-1260b, hsa-miR-132-3p, hsa-miR-135a-5p, hsa-miR-138-5p, hsa-miR-141-3p,
hsa-miR-144-5p, hsa-miR-145-5p, hsa-miR-146a-5p, hsa-miR-147a, hsa-miR-148a-3p, hsa-miR-152-3p, hsa-miR-1537-5p, hsa-miR-155-5p, hsa-miR-15a-5p, hsa-miR-15b-5p, hsa-miR-16-1-3p, hsa-miR-17-5p, hsa-miR-185-5p, hsa-miR-192-5p, hsa-miR-193a-3p, hsa-miR-193b-3p, hsa-miR-195-5p, hsa-miR-196a-5p, hsa-miR-19a-3p, hsa-miR-200a-3p, hsa-miR-200b-3p, hsa-miR-203a-3p, hsa-miR-203a-5p, hsa-miR-205-5p, hsa-miR-206,
hsa-miR-208b-3p, hsa-miR-20a-5p, hsa-miR-20b-5p, hsa-miR-21-5p, hsa-miR-212-3p, hsa-miR-215-5p, hsa-miR-218-5p, hsa-miR-22-3p, hsa-miR-221-3p, hsa-miR-222-3p, hsa-miR-223-3p, hsa-miR-23b-3p, hsa-miR-24-3p, hsa-miR-2681-3p, hsa-miR-26a-5p, hsa-miR-28-3p, hsa-miR-28-5p, hsa-miR-29a-3p, hsa-miR-29b-3p, hsa-miR-300, hsa-miR-302a-3p, hsa-miR-30a-5p, hsa-miR-30c-5p, hsa-miR-3117-5p, hsa-miR-3134,
hsa-miR-3138, hsa-miR-323a-3p, hsa-miR-34a-3p, hsa-miR-34a-5p, hsa-miR-34b-3p, hsa-miR-34b-5p, hsa-miR-34c-5p, hsa-miR-3609, hsa-miR-3613-5p, hsa-miR-371a-3p, hsa-miR-374c-3p, hsa-miR-381-3p, hsa-miR-383-5p, hsa-miR-424-5p, hsa-miR-425-5p, hsa-miR-4256, hsa-miR-4288, hsa-miR-429, hsa-miR-4310, hsa-miR-4323, hsa-miR-449a, hsa-miR-449b-5p, hsa-miR-450b-3p, hsa-miR-4524a-5p, hsa-miR-4524b-5p,
hsa-miR-4531, hsa-miR-4633-3p, hsa-miR-4666a-3p, hsa-miR-4680-3p, hsa-miR-4682, hsa-miR-4700-3p, hsa-miR-4718, hsa-miR-4720-5p, hsa-miR-4724-5p, hsa-miR-4750-3p, hsa-miR-4766-3p, hsa-miR-4772-5p, hsa-miR-4773, hsa-miR-4798-5p, hsa-miR-4799-3p, hsa-miR-494-3p, hsa-miR-497-5p, hsa-miR-4999-5p, hsa-miR-5003-5p, hsa-miR-5010-3p, hsa-miR-503-5p, hsa-miR-5091, hsa-miR-5092, hsa-miR-512-5p, hsa-miR-513b-3p,
hsa-miR-515-3p, hsa-miR-5191, hsa-miR-5197-5p, hsa-miR-519d-3p, hsa-miR-519e-3p, hsa-miR-524-5p, hsa-miR-544b, hsa-miR-5572, hsa-miR-5588-5p, hsa-miR-561-3p, hsa-miR-605-5p, hsa-miR-6074, hsa-miR-6126, hsa-miR-615-3p, hsa-miR-622, hsa-miR-624-5p, hsa-miR-632, hsa-miR-646, hsa-miR-6500-5p, hsa-miR-6502-3p, hsa-miR-654-3p, hsa-miR-660-5p, hsa-miR-663a, hsa-miR-6728-5p, hsa-miR-6757-3p,
hsa-miR-6765-5p, hsa-miR-6798-5p, hsa-miR-6802-5p, hsa-miR-6825-5p, hsa-miR-6838-5p, hsa-miR-6863, hsa-miR-6864-5p, hsa-miR-6874-5p, hsa-miR-6882-5p, hsa-miR-708-5p, hsa-miR-7157-5p, hsa-miR-744-5p, hsa-miR-758-3p, hsa-miR-7849-3p, hsa-miR-7855-5p, hsa-miR-875-5p, hsa-miR-892c-5p, hsa-miR-92a-1-5p, hsa-miR-92a-3p, hsa-miR-93-5p, hsa-miR-935, hsa-miR-95-3p, hsa-miR-98-3p, hsa-miR-98-5p, hsa-miR-99b-5p

microRNA set: Retinoblastoma Gene in Cancer
